GO term: pancreas development
Species: Mus musculus
Database: Gene Ontology annotations
Description: The process whose specific outcome is the progression of the pancreas over time, from its formation to the mature structure. The pancreas is an endoderm derived structure that produces precursors of digestive enzymes and blood glucose regulating hormones.
Identifier: GO:0031016
Parent terms: is a animal organ development
Child terms with annotated genes: exocrine pancreas development (11); endocrine pancreas development (49); determination of pancreatic left/right asymmetry (5); pancreas morphogenesis (4)
Aspect: biological process
Evidence codes: IBA biological aspect of ancestor; IEA electronic annotation; IEP expression pattern; IGI genetic interaction; IMP mutant phenotype; ISO sequence orthology

Genes annotated directly (29):
- Acvr2b (activin receptor IIB): acts upstream of or within, IGI with Smad2 (results in development of pancreas) PMID:17849440
- Aldh1a2 (aldehyde dehydrogenase family 1, subfamily A2): acts upstream of or within, IMP (results in development of pancreas primordium dorsal bud) PMID:15739227; IMP PMID:16026781
- Bglap2 (bone gamma-carboxyglutamate protein 2): acts upstream of or within, IMP PMID:17693256
- Cd101 (CD101 antigen): acts upstream of or within, IMP PMID:31199784
- Ctnnb1 (catenin beta 1): acts upstream of or within, IMP (results in development of pancreas) PMID:16192304
- Eif2ak3 (eukaryotic translation initiation factor 2 alpha kinase 3): acts upstream of or within, IMP PMID:11997520
- Fgf10 (fibroblast growth factor 10): acts upstream of or within, IMP (results in development of pancreas primordium dorsal bud) PMID:15329346
- Foxf1 (forkhead box F1): involved in, IEA; ISO
- Gata6 (GATA binding protein 6): acts upstream of or within, IMP (results in development of pancreas) PMID:16887115
- Gdf11 (growth differentiation factor 11): acts upstream of or within, IMP (results in development of pancreas primordium) PMID:15548585; IMP (results in development of pancreas) PMID:15548585
- Hes1 (hes family bHLH transcription factor 1): acts upstream of or within, IMP PMID:19619492
- Hhex (hematopoietically expressed homeobox): acts upstream of or within, IMP PMID:16364283
- Ift88 (intraflagellar transport 88): acts upstream of or within, IMP (occurs in pancreas) PMID:11773599
- Ihh (Indian hedgehog): acts upstream of or within, IMP PMID:10821773; IGI with Shh (results in development of pancreas) PMID:11044404 | involved in, IEA
- Ildr2 (immunoglobulin-like domain containing receptor 2): acts upstream of or within, IMP (results in development of pancreas) PMID:18654634 | involved in, IBA
- Invs (inversin): acts upstream of or within, IMP (results in development of pancreas) PMID:9771707
- Isl1 (ISL1 transcription factor, LIM/homeodomain): acts upstream of or within, IMP (results in development of pancreas primordium) PMID:9000074
- Met (met proto-oncogene, receptor tyrosine kinase): involved in, IBA
- Mnx1 (motor neuron and pancreas homeobox 1): acts upstream of or within, IMP (results in development of pancreas primordium) PMID:10471501
- Nkx3-2 (NK3 homeobox 2): acts upstream of or within, IMP (results in development of pancreas primordium dorsal bud) PMID:15329346
- Onecut1 (one cut domain, family member 1): acts upstream of or within, IGI with Onecut2 (results in development of body of pancreas) PMID:17400205; IGI with Onecut2 (results in development of head of pancreas) PMID:17400205; IMP (results in development of pancreas primordium) PMID:17400205
- Onecut2 (one cut domain, family member 2): acts upstream of or within, IGI with Onecut1 (results in development of body of pancreas) PMID:17400205; IGI with Onecut1 (results in development of head of pancreas) PMID:17400205
- Pax2 (paired box 2): involved in, IEP PMID:1723950
- Pdx1 (pancreatic and duodenal homeobox 1): acts upstream of or within, IMP (results in development of pancreas) PMID:16418487; IMP (results in development of pancreas primordium) PMID:8625829 | involved in, IEA
- Ptf1a (pancreas specific transcription factor, 1a): acts upstream of or within, IMP (results in development of pancreas) PMID:17938243 | involved in, IEA; ISO
- Rbm4 (RNA binding motif protein 4): acts upstream of or within, IMP PMID:23129807
- Selenot (selenoprotein T): acts upstream of or within, IMP PMID:23913443
- Shh (sonic hedgehog signaling molecule): acts upstream of or within, IMP PMID:10821773; IGI with Ihh (results in development of pancreas) PMID:11044404; IMP (results in development of pancreas) PMID:11044404 | involved in, IEA
- Smad2 (SMAD family member 2): acts upstream of or within, IGI with Acvr2b (results in development of pancreas) PMID:17849440

Genes annotated directly: involved in, IEA (6):
Hnf1a, Hnf1b, Meis2, Prox1, Prox2, Wfs1

Further genes annotated to more specific terms (56):
Mir503, Cdh2, Pde3b, Il6, Cela1, Rfx3, Pax4, Bmp5, Igf2, Myt1, Ccdc39, Srp54a, Nr5a2, Insr, Mir541, Xbp1, Igf1r, Men1, Clu, Bmp6, Wls, Mir7-1, Neurod1, Ier3ip1, Gipr,
Nkx6-2, Dsg2, Zic3, Il6ra, Rfx6, Mir214, Insm1, Arx, Dll1, Smo, Foxa2, Igf1, Wnt5a, Nkx6-1, Bmp4, Pdpk1, Sox9, Cdk6, Pax6, Reg1, Ccdc40, Mir375, Nphp3, Zfp800, Nkx2-2,
Sidt2, Vhl, Dnaaf1, Sox4, Bak1, Gip
